# dengue hemorrhagic fever

Organism: Homo sapiens
Source: DISEASES (Jensen lab), experiments channel; confidence from 1 to 5

A dengue disease that occurs when a person experiences a second infection with a heterologous Dengue virus (Orthoflavivirus denguei) serotype, which is transmitted by Aedes mosquito bite. The infection has symptom hemorrhagic lesions of the skin, has symptom thrombocytopenia, has symptom reduction in the fluid part of the blood, and has symptom high fever. Four distinct Dengue virus serotypes have been identified.

Genes annotated directly: confidence 1, TIGA (12):
ATP6V1G2, DDX39B, LST1, LTA, LTB, MCCD1, MICB, NCR3, NFKBIL1, NOC3L, PLCE1, TNF

Identifier: DOID:12206
Synonyms: dengue haemorrhagic fever; DHF; hemorrhagic dengue; Philippine Hemorrhagic Fever; severe dengue; Singapore hemorrhagic fever
Parent terms: is a dengue disease
